Organism: Danio rerio
Source: Alliance of Genome Resources curated wild-type expression
Aspect: zebrafish anatomy

Genes expressed here (7):
- gad1b (glutamate decarboxylase 1b): (Adult, RNA in situ) PMID:19673006
- anos1a (anosmin 1a): (Adult, RNA in situ) PMID:22472058
- grm1a (glutamate metabotropic receptor 1a): (Adult, RNA in situ) PMID:23047810
- grm1b (glutamate metabotropic receptor 1b): (Adult, RNA in situ) PMID:23047810
- grm5b (glutamate metabotropic receptor 5b): (Adult, RNA in situ) PMID:23047810
- anos1b (anosmin 1b): (Adult, RNA in situ) PMID:22472058
- nos1 (nitric oxide synthase 1 (neuronal)): (Adult, RNA in situ) PMID:28951000

Structure: caudal thalamic nucleus
Diencephalic nucleus which is part of the caudal tuberculum.  It is targeted by ascending fibers originating from the secondary gustatory/ visceral complex.
Identifier: ZFA:0000325
Synonyms: posterior thalamic nucleus
Parent terms: is a diencephalic nucleus; part of caudal tuberculum
